# mitochondrion to lysosome vesicle-mediated transport

Organism: Gallus gallus
Source: Gene Ontology annotations
Aspect: biological process
Evidence codes: IEA electronic annotation

Vesicle-mediated transport of cargo from the mitochondrion to the lysosome, mediated by a mitochondrion-derived vesicle.

Genes annotated directly (3):
- PARK2 (parkin RBR E3 ubiquitin protein ligase): involved in, IEA
- PINK1 (PTEN induced putative kinase 1): involved in, IEA
- VPS35 (VPS35 retromer complex component): involved in, IEA

Identifier: GO:0099074
Synonyms: mitochondrion to lysosome transport
Parent terms: is a mitochondrial transport; is a lysosomal transport; is a mitochondrion-derived vesicle mediated transport
